ABplapaaap
Caenorhabditis elegans, WormBase anatomy annotations

embryonic cell

Identifier: WBbt:0006317
Parent terms: is a embryonic cell

Genes expressed here (8):
- cdc-5L (Cell division cycle 5-like protein): WBPaper00040986
- die-1 (C2H2-type domain-containing protein): WBPaper00040986
- hcp-3 (Histone H3-like centromeric protein hcp-3): uncertain, WBPaper00005281
- rbm-26 (C3H1-type domain-containing protein;RRM domain-containing protein): WBPaper00040986
- nhr-2 (Nuclear hormone receptor family member nhr-2): uncertain, WBPaper00002779
- egl-18 (Putative transcription factor egl-18): WBPaper00004833
- elt-6 (Transcription factor elt-6): WBPaper00004833
- ten-1 (EGF-like domain-containing protein;Teneurin-1;Tox-GHH domain-containing protein): WBPaper00025239

Genes expressed here: enriched, WBPaper00061340 (300):
acin-1, acs-4, aipl-1, air-1, apm-3, apx-1, arle-14, asfl-1, asp-4, atg-10, attf-2, attf-3, attf-6, B0024.3, bir-1, bmk-1, brc-1, brd-1, bub-1, bub-3, C01G6.3, C07H6.9, C08B11.9, C08F1.10, C08F1.6,
C09G4.4, C30A5.10, C32B5.7, C36B1.14, C43D7.8, C49A9.10, C50F4.4, C50F4.6, capg-2, cav-1, cdc-25.1, cdk-1, cdk-2, cdl-1, cdt-1, cec-8, ceh-30, ceh-43, ceh-93, cht-1, cin-4, cki-1, cku-70, clc-19, clp-2,
cnc-8, cpf-1, csc-1, ctf-8, cutl-1, cutl-25, cyd-1, cyk-4, D1007.10, dct-16, ddl-2, degl-1, dgn-1, div-1, dnj-22, dock-11, dpf-5, dscc-1, dut-1, EEED8.4, efl-2, efl-3, egl-44, elc-1, elof-1,
eol-1, epg-8, erh-2, F01D5.8, F08G2.8, F10E7.1, F13A7.14, F14H3.6, F23A7.3, F23B12.4, F26F4.8, F28F8.9, F28H6.4, F31E3.2, F32E10.9, F33H2.3, F35G2.1, F40F4.7, F40G9.5, F40G9.6, F41G3.6, F43C11.6, F44E2.10, F53H1.4, F54D5.5,
F54E7.9, F55C9.15, F56F4.8, F59E12.1, fan-1, fbxa-169, fbxb-100, fbxb-40, fbxc-18, fdgt-2, fhip-1, gfl-1, gldi-5, gmn-1, gpr-2, gst-23, gyg-2, H39E23.2, hat-1, hcp-6, hex-4, hil-2, his-16, his-24, his-29,
his-33, his-45, his-60, his-64, hlh-3, hmg-1.1, hmt-1, homt-1, hrpu-1, hsp-16.2, hsp-16.41, hsr-9, htz-1, intk-1, ints-5, inx-22, isw-1, K04C2.8, K07F5.12, K07F5.16, K08F4.3, kbp-1, kbp-2, kbp-5, kle-2,
klp-19, knl-1, knl-2, lem-4, let-504, lin-35, lin-38, lin-5, lin-54, lipt-1, lmbr-1, lron-11, lsm-6, M01F1.4, M106.2, mcm-4, mcm-5, mcm-6, mcm-7, mdt-6, mes-6, mis-12, mix-1, mod-5, nasp-1,
ndx-2, nemp-1, nlp-57, nlp-81, nonu-1, npp-8, nrde-4, nse-1, ooc-5, orc-1, orc-2, orc-3, pals-27, par-6, parg-1, pcn-1, phf-10, phf-15, phkg-1, pif-1, pigg-1, plk-1, pold-2, pole-1, polk-1,
pph-6, pri-2, psf-2, pstk-1, ptpn-22, pup-2, R05D7.7, R10E4.11, R11E3.2, R13A5.11, R166.2, ran-1, repo-1, rfc-3, rfc-4, rgs-11, rom-5, row-1, rpa-1, rsa-1, rsa-2, sap-49, sas-5, sas-7, set-1,
set-3, sgo-1, shc-2, shc-3, skih-2, skpt-1, skr-19, slcr-46.1, smc-3, smc-4, smc-6, smrn-1, smu-2, snr-3, sorf-1, sosi-1, spd-2, spdl-1, spn-4, srlf-31, ssq-1, sto-1, swd-2.2, T02E1.8, T05A7.3,
T07F10.5, T22C1.1, T22C1.5, T24D1.2, T27A1.2, T28F2.2, tag-342, tbb-1, tbx-2, tebp-1, tmyb-1, toe-2, toh-1, top-2, tpxl-1, trr-1, tsct-2, tsen-54, ugt-50, unc-61, unc-62, unc-86, usp-5, vab-2, W03D8.5,
W03H9.2, W04A8.1, Y106G6H.14, Y106G6H.16, Y37E11AL.3, Y37E3.30, Y41E3.1, Y47G6A.31, Y48E1C.2, Y50D4A.6, Y53F4B.62, Y54G2A.36, Y57G11C.36, Y69A2AR.28, Y71H2AM.6, Y73C8C.8, Y75B8A.18, Y81G3A.6, Y82E9BR.1, Y87G2A.20, ZC449.7, zen-4, ZK809.9, ZK930.5, ZK930.6
